Gene list: ZNF567 human tf ARCHS4 coexpression
Species: Homo sapiens
Database: Enrichr library ARCHS4 TFs Coexp
Set type: genes whose expression correlates most with the named gene across public RNA-seq samples
Resource: http://amp.pharm.mssm.edu/archs4

Genes (299):
PGBD4, AC005154.7, HERC2P8, AL365202.1, ZNF506, CATSPER2, RP11-477G18.1, KB-1980E6.2, CTD-2542C24.2, DISP2, ZNF382, ZKSCAN3, DDX19A, HYPK, ECD, PCDHB13, BNIP3P28, RPS2P6, RP11-473P24.2, AC006539.2, HERC2P5, CA5A, NSRP1, KCNG4, ZNF714,
RP11-15G8.1, LRRC74B, PLA2G4C, RP11-286N22.8, CCDC122, LRTOMT, ZBTB8B, TCEANC2, RP11-339B9.1, AP4S1, PCBD2, PTCHD1, FASTKD2, CTB-50L17.14, BNIP3P37, ANKRD62, CTD-3105H18.14, AFMID, CTC-539A10.7, PSMD10P2, AC016712.1, KIF6, RP11-77H9.1, XPNPEP3, NMNAT1,
ZNF716, OR7D2, CTD-3105H18.18, C17orf75, RP1-34L19.1, RPL36AP48, MCF2L2, PDCD6IPP2, PRR19, ZNF891, OLA1P2, ZNF665, ZNF791, KCTD19, DZANK1, CTC-281F24.3, MPLKIP, CA5B, RP11-399D15.1, TCF23, FBXO36, CCNB3P1, RPL5P13, PKD2L2, YWHAQP5,
RAX2, HAP1, ZNF738, CWF19L2, RP4-583P15.14, METTL2B, SNRPD1, NDE1P2, NOL9, AC156455.2, RP11-570L14.1, RPL36AP26, CATSPERB, TMEM170A, CTD-2245F17.3, RP11-722G7.1, ZNF70, SH2D3A, PCDHGA6, SERF1A, IFT20, CTD-2521M24.4, EFCAB11, RP11-462L8.2, ZNF844,
P2RX5-TAX1BP3, TLCD2, ZNF320, PGAM1P6, CCDC62, F2RL3, RP11-310N16.1, CASP16P, DEPDC4, SBF2, MORN3, ZNF829, RP11-760D2.13, MTMR8, FRMPD1, RP11-147K6.1, TMEM68, RP11-586D19.1, SPC25, CCDC150, NIM1K, SPRYD4, LYRM4, ORC6, ZNF264,
NKAP, FAAP24, LINC03042, AC073065.3, RP11-307A17.2, PPP5D1P, RP1-296G17.3, POLN, ADGRD2, ZNF713, TMEM192, AC097713.5, ZNF99, MTND1P10, UQCRHL, RP5-1000K24.2, TSSC2, ZNF766, C4orf36, ZNF486, EEF1A1P17, RP11-153I24.5, CMC2, PHB1P11, TMEM213,
DLEU1, ZDHHC24, ZNF90P3, HMGB1P39, ATP1A4, LGSN, ZBTB3, C2orf92, SLC36A2, ACBD7, ZNF234, AFG2A, RP11-270M14.1, BTF3P11, PSMD9, CNKSR3, AC110926.4, RPL7AP2, RP11-390M11.1, ZNF101, RPL12P43, ZNF157, HSPB1P1, CHAF1B, CTB-134H23.3,
RP11-570P14.1, AP006285.1, ZNF225, PKD1L2, ZNF969P, SLC25A16, C2orf81, NME6, ZNF8, NUP42, KRTAP9-6, TPTE2P2, FBLN7, MOGAT3, TVP23C, PDE11A, LPO, GYG2P1, MRPS17P1, LYPD5, FOXL2NB, EIF4E, ZNF726, RP11-520H14.1, PSPN,
C5AR2, ZNF814, TRIM73, SLC9A4, AL354828.2, C9orf85, AC111200.2, RPL10P15, ZNF850, RPS20P14, OTUD6A, AL353898.1, SEPTIN14, USHBP1, ZNF383, RP11-270C12.3, RPL3P9, IZUMO2, RP11-925D8.1, PRSS27, ALG14, GLB1L3, ZNF620, TMEM105, RPS4XP23,
HCAR1, ARID4B, GTF2IRD2, ZNF681, MPV17L, DOCK8-AS1, ZNF283, ASB18, SKA1, RP11-349G13.1, CENPK, RPL12P32, RPS6KA5, TMC7, ZNF554, NPFFR1, CTD-2302E22.1, RPSAP2, TRMT10B, ZNF674, OPHN1, OPA3, ZNF774, SEC22A, LINC02210,
ADAMTS4, SLC35E3, KLHL26, MDS2, AP000343.1, PDE4C, ZBTB8A, NUGGC, AS3MT, TSLIG3C, CMB9-22P13.1, FAM153CP, PCDHB1, NEK5, SUMO2P20, FBXL18, CTD-2651B20.4, MRPL48, MRPL42, ZNF793, FAM221A, CRYBB2P1, RP11-484L7.2, IFT38, RP11-550C4.4,
RP11-266L9.1, AP006285.2, RP11-566K19.12, KIR3DX1, ZNF556, ZBTB25, CEACAM22P, SPIRE2, GLB1L, MRPS33, XKR9, RASGRP3, GEMIN6, CYFIP2, CFAP97D1, POLR3K, ZNF273, EEF1B2P8, RP11-311P8.2, PCDHA9, ZNF788P, C15orf40, GTF2IP7, GABPB2
